beta-alanine catabolic process (GO:0019484)
Mus musculus, miEAA, GO Annotations indirect mature

microRNAs (1):
- mmu-miR-17-5p
